Organism: Homo sapiens
Source: Harmonizome dataset DGIdb Drug Targets 2026
Set type: drug
Association: protein-drug associations by data aggregation and curation
Measurement: association by data aggregation

Genes (21):
CDK20, CDK15, CDK14, CDK17, CDK11B, CDK10, CDK16, CDK18, CDK13, CDK3, CDK12, CDK19, CDK4, CDK1, CDK2, CDK8, CDK6, CDK7, CDK9, CDK5, YES1

Gene set: PHA-793887
Link: https://dgidb.org/results?searchType=drug&searchTerms=PHA-793887
